Organism: Saccharomyces cerevisiae S288C
Source: Alliance of Genome Resources disease annotations
Evidence codes: IEA electronic annotation

Associated genes (1):
- RAD3 (TFIIH/NER complex ATP-dependent 5'-3' DNA helicase subunit RAD3): implicated via orthology, IEA based on ERCC2 (Hsa), Ercc2 (Mmu), xpd-1 (Cel)

Disease: xeroderma pigmentosum group D
A xeroderma pigmentosum that has material basis in homozygous or compound heterozygous mutation in the excision repair gene ERCC2 on chromosome 19q13.
Identifier: DOID:0110845
Synonyms: xeroderma pigmentosum IV; xeroderma pigmentosum VIII; XP4; XP8; XPD; XPDC
Parent terms: is a xeroderma pigmentosum
